Phenotype: cell cycle progression: abnormal (phleomycin D1)
Species: Saccharomyces cerevisiae S288C
Database: Saccharomyces Genome Database phenotype annotations
Parent terms: is a cell cycle progression: abnormal

Genes whose perturbation gives this phenotype (1):
- YEH2 (sterol esterase): null, classical genetics, null mutant is delayed or completely halted in resumption of cell cycle progression after cells are  PMID:37303233
